# pituitary adenoma 5

Organism: Danio rerio
Source: Alliance of Genome Resources disease annotations
Evidence codes: IEA electronic annotation

A pituitary adenoma characterized by development of different types of familial or sporadic pituitary adenomas that has material basis in heterozygous mutation in the CDH23 gene on chromosome 10q22.1.

Associated genes (1):
- cdh23 (cadherin related 23): implicated via orthology, IEA based on CDH23 (Hsa)

Identifier: DOID:0112008
Synonyms: PITA5; pituitary adenoma 5, multiple types
Parent terms: is a pituitary adenoma
